Organism: Xenopus tropicalis
Source: Gene Ontology annotations
Aspect: molecular function
Evidence codes: IBA biological aspect of ancestor; IEA electronic annotation

Genes annotated directly: enables, IEA (6):
dusp1, dusp28, dusp5, dusp14, dusp4, dusp18

Genes annotated directly: enables, IEA; IBA (7):
dusp9 dusp16 dusp8 dusp10.2 dusp7 dusp10 dusp6

GO term: MAP kinase tyrosine/serine/threonine phosphatase activity
Catalysis of the reaction: MAP kinase serine/threonine/tyrosine phosphate + H2O = MAP kinase serine/threonine/tyrosine + phosphate.
Identifier: GO:0017017
Synonyms: dual-specificity MAP kinase phosphatase activity
Parent terms: is a protein tyrosine/serine/threonine phosphatase activity; is a MAP kinase phosphatase activity
